ACVR2B
Homo sapiens, miEAA, NPInter mature

microRNAs (38):
- hsa-miR-103a-2-5p
- hsa-miR-107
- hsa-miR-132-3p
- hsa-miR-138-2-3p
- hsa-miR-140-3p
- hsa-miR-154-3p
- hsa-miR-155-3p
- hsa-miR-15a-3p
- hsa-miR-15b-3p
- hsa-miR-16-1-3p
- hsa-miR-181a-3p
- hsa-miR-181b-5p
- hsa-miR-181c-3p
- hsa-miR-181d-5p
- hsa-miR-183-3p
- hsa-miR-194-5p
- hsa-miR-195-3p
- hsa-miR-199a-3p
- hsa-miR-199b-3p
- hsa-miR-212-3p
- hsa-miR-26a-2-3p
- hsa-miR-323a-3p
- hsa-miR-374a-3p
- hsa-miR-374b-3p
- hsa-miR-379-3p
- hsa-miR-409-3p
- hsa-miR-410-3p
- hsa-miR-411-3p
- hsa-miR-424-3p
- hsa-miR-4262
- hsa-miR-4458
- hsa-miR-4500
- hsa-miR-495-3p
- hsa-miR-497-3p
- hsa-miR-543
- hsa-miR-5688
- hsa-miR-6838-5p
- hsa-miR-98-5p
